Organism: Homo sapiens
Source: GTRD 20.06
Method: at least one ChIP-seq meta-cluster of the factor in the promoter, -1000 to +100 bp from the transcription start site

Bound genes (61):
ALG1, C8orf33, CCDC59, CCT6B, CENPK, COPS7B, CTSA, CWF19L1, DDX55, DNM2, DZANK1, EIF2D, ENSG00000144455, ENSG00000228293, ENSG00000261067, ENSG00000283590, ENSG00000283635, EVI5L, GATB, GATC, GET3, GNPTG, GPATCH3, GTF3C5, IDH3B,
KCTD10, LMF2, MED6, METTL15, METTL25, MIR638, NAGPA, NCAPH2, NDOR1, NEURL2, NLK, NXT2, PDE6D, PER1, PER2, PEX1, PIGT, POLR3F, PPWD1, RBM42, RBM48, RRP15, SFSWAP, SLC4A1AP, SMCR8,
SMG8, SPNS1, SUPT7L, TMEM203, TOP3A, TRIAP1, TSR3, UBE3B, VPS50, ZC3HC1, ZNF830

Factor: YBX3 (Y-box binding protein 3)
